Factor: WDR5 (WD repeat domain 5) (part 1 of 5)
Species: Homo sapiens
Database: GTRD 20.06
Method: at least one ChIP-seq meta-cluster of the factor in the promoter, -1000 to +100 bp from the transcription start site

Bound genes (12913):
F11R, FBXO10, FO704657.1, ENSG00000283299, FAIM, RPL23, CES4A, IL12A-AS1, HSD17B11, RASSF6, RAB24, VPS13D, TRAFD1, AC011466.3, ZNF550, VAC14, ZSCAN10, ENSG00000249898, SRPRA, NOD1, ABITRAM, ADGRD1, INPP5B, APOM, SHPK,
CENPX, AC007663.3, PYCR3, VPS37A, ITGA9-AS1, FOXO3, RNF216P1, C1D, DPF1, EDRF1, AGRN, SDHAF2, RANBP3, GGCT, HINT3, MEX3D, MRS2, RSPH3, PPM1N, PA2G4, ENSG00000272562, TMEM94, ZNF84-DT, PPM1K, ENSG00000230530,
ENSG00000159239, EP300, WASF1, WDR48, CHRM3, ENSG00000257327, RAC1, AC097358.2, UHRF2, CCDC90B, SLC49A3, ENSG00000249673, NR1H2, SYMPK, PEX2, MYO19, ZNF174, DEPDC5, PTRH2, AL513320.1, ILKAP, DDOST, MCCC1, BRD1, ARID4B,
ADAD2, UBA52, DHRS7B, PMS2CL, RGS20, BPTF, RALBP1, PTPN18, SNX30, SLC39A7, CCDC82, PCDHB16, ENSG00000176124, SYNE1-AS1, ENSG00000225398, PKD2, USPL1, AARS2, PRKD3, ARFIP2, CSTF3-DT, TAF12, MCM3AP, GTF3C5, PHLDB2,
AC079305.3, WDFY1, TUSC3, METTL1, ERCC3, ZNF212, MIR3155A, SMG7, SARNP, LOC124902078, YWHAE, IMMP1L, LARP1B, TBC1D20, PSTK, ENSG00000259280, AP1S3, GNPNAT1, AL356488.2, LAPTM4A, NOP56, SMIM29, TLCD4, CDKN1C, TJP2,
GTF3C6, GOSR2, TMEM263, QTMAN, GALNT9, MFSD12, LYPLAL1-DT, HEATR5B, KRABD5, AL035420.3, ZNF101, SCARNA17, SLC35E4, UQCC5, TWF1, AC108002.1, LGALS3, PSTPIP2, SAXO5, CTNNA1-AS1, PEX10, AL008718.2, KHDRBS1, NAA15, NIBAN2,
PGAM1, ENSG00000259060, CLN5, PIN1, FAF2, SNRNP40, PAFAH1B3, IFT70B, TNKS2-DT, SMC6, SRSF3, MTHFD2, SLAIN2, ATP2A2, ENSG00000260272, SEMA4D, RNASEK, LIN9, MRPL30, AC024075.1, DUSP14, RPL7AP82, C6orf120, EYA1, AC068672.3,
DPP8, GOT1, B3GNTL1P2, LARP4, ADAT1, URGCP-MRPS24, LHX6, BDH1, UGDH, AC005523.1, KRTAP2-4, ANO6, SPATA2, COMMD3, LASP1, CHEK2, ENSG00000258404, AL157786.1, TAFA2, ENSG00000263884, EFEMP2, CALU, TARBP2, DNASE2, ENSG00000177738,
DNAJC1, CNNM4, KIN, GPT2, BRIP1, AC087388.1, CXADR, GOLPH3L, PPIAP64, DDX21, NLN, YWHAH, BPI, ZNRF2, PSMA6, LRGUK, PDCD1, TENT4B, SSBP1, AC008735.2, SEC23B, CXorf38, GNPTAB, HEIH, POMZP3,
ENSG00000282358, DEDD2, DDX51, ECT2, OR1J4, ESAM, RPS15, THBS3-AS1, PPM1D, USP30, FMN1, GCA, PEBP1, NOL4L, SCARB2, KRABD2, E2F2, ZNF436-AS1, DNAJA2, ANKRA2, SFTA2, ENSG00000228327, CRYZL1, LOC105372165, ZNF396,
DDX19B, GLYR1, SNHG10, NUP160, PIWIL2, CIC, RPS29, BAX, GOLGA3, RPS6KA4, AC114956.3, SESN2, ENSG00000108516, FUBP1, DUT-AS1, SNX3, SMIM13, HMOX2, ENSG00000234391, MISFA, SNAPC4, ZNF431, NLRC5, COQ7-DT, SUDS3,
DYRK1A, AC096920.1, PEX7, ENSG00000248019, ZNF90, CHCHD4, ITGA4, MPZL1, ANKS6, TAF1D, ENSG00000259867, ARMH4, SPN, LMCD1, ZSWIM6, FGF14-IT1, CPNE7, FLCN, ZCCHC4, NOP9, MIR6807, BIRC5, TAMM41, UNC119B, AC021242.3,
LINC01547, E2F8, GRXCR2, ASIC1, SCAP, CPNE8, SLC43A2, COX6B1, ARK2N, TMEM38A, RN7SL521P, AIMP1, PSMD7, ENSG00000255508, JMJD8, ZGRF1, MADD, HS6ST3, SNORD104, MOB3A, ADRA2C, MIR1302-3, AL160004.1, CLN8, GET4,
RMI2, ZKSCAN2, GGPS1, GPI, IGHMBP2, BCRP7, LRBA, KDM8, COQ8B, UBL5, USP32, AC005921.2, OCIAD1, HACL2, ENSG00000227710, AL132640.3, NCAM1-AS2, IQCN, KDELR1, STK26, ENSG00000267852, DECR2, ADAP2, COG8, RRP15,
RBM10, IRAG1-AS1, SHLD2, ATAD3A, PCNX4-DT, SDHAP1, TTC38, HAGHL, ENSG00000279799, MILIP, BCAS2, ENSG00000273129, DAB2, NRL, H3-3A, ZBTB40, SLC38A9, ENSG00000225513, SOCS7, UTP3, KIAA0753, ENSG00000229766, CCDC51, ENSG00000255872, PPP3CB,
AC112220.2, BAG1, CCNC, ADNP, RPA3, LOC124902629, DNAJC11, RFC4, ZNF724, RUVBL2, ENSG00000271616, FOXM1, GBA2, ENSG00000257921, AC005786.2, SMG1P5, FKBP4, ENSG00000246560, NPHP3-ACAD11, PARP9, AL355001.2, SF3B3, AC012313.7, LIX1L, ARHGAP33,
HDLBP, SNORD15A, EOGT, WDFY3, SERPINE1, ACP1, CMAS, SLC46A3, MORN2, ZNF414, MOB1B, MIR4740, FZD6, CBX4, CDK5RAP1, ABHD11, CSTB, MTMR14, JADE1, TMEM79, LOC124903629, ENSG00000280331, DERL3, ATP5MC2, MIR4733,
PIGU, ANKRD36B, NPIPB2, DNAJC25, ENSG00000204055, ENSG00000270316, RITA1, ARHGEF37, ENSG00000236153, SKIC3, STK35, TMEM35B, IVNS1ABP, DDX60L, HIF1AN, MINDY3, GPC6, YTHDF1, SLC34A1, ENSG00000265008, CFAP36, ARL8B, GTF3A, KIDINS220, ZNF613,
SLC38A6, ZNF765, ANO10, PCGF3, FRMPD2, EVI5, CENPH, SUCO, ATP6V1G2-DDX39B, UAP1, BAD, WSB1, RASSF1, AL353771.1, GLS, SNORD95, BCL2L2, DLX2, TRCR1, PITX2, LCN2, MICOS10, DENND2D, TPRKB, SETMAR,
APLP2, LOC105372710, CKAP5, RHOA, NHSL1, ENSG00000237436, PTPN12, ZFPM1, SCAMP5, SAAL1, PPP1R14B, RPL23AP82, GSTZ1, P3H1, ZNF319, FUS, NOL6, ZNF343, FKBP3, AP001412.1, SLC9A6, ZNF345, ARRDC2, ENSG00000269590, RN7SL30P,
LUC7L3, RPL32, CYP2T1P, ZNF341-AS1, SIPA1, AC106795.3, DPM3, MECP2, TFB2M, ENSG00000283332, ENSG00000267552, PLS3, SAMD4A, PCF11, CA11, ISYNA1, CD37, GID8, CDCA4P1, PLCD1, ANKRD36, RNF41, AC004825.2, COL4A6, ENSG00000282206,
AURKAIP1, HOOK2, PARP3, AL139099.1, PGAP2, TNFSF12-TNFSF13, DGKE, PCED1A, ENSG00000257052, CENPM, INTS4, SNORA71D, HIRA, GDAP1, PABIR3, LIAS, ENSG00000259053, TWF2-DT, TFIP11-DT, YWHAZ, COMMD5, MIR6792, PWWP2A, MCTS2, SHTN1,
MAPKAPK5, IQGAP1, IKBKG, MBTPS1, TRMT61A, POLH, RETREG2, ANKRD17-DT, CCDC167, HAUS2, CILK1, FZD4-DT, CNTN1, DCTN1, PRDX1, RPS5P5, CELF1, GABRR1, SNAI3-AS1, MMP14, MTPN, C12orf43, GDE1, NOVA1, GATB,
ENOX2, ENSG00000267416, MAP3K10, TMEM229B, PPP1R11, PYCR1, TAF9, DEPP1, LGALS3BP, AC078802.1, RPS18, RBMX2, PTPN9, THBS1, SF3B5, EP400, LOXL3, CHP1, PHF14, ZNF428, SNRPD3, FGFR2, RPL27A, WASF2, P2RX6,
RNU6-486P, SELENOW, AL162171.1, STARD3NL, AC118755.2, ZDHHC19, ENSG00000274086, POLR3D, PARP8, ERBB2, RAB4B, AC004803.1, NANP, ADAM15, ENSG00000224260, NDUFB2-AS1, YIPF4, LOC105372430, ZBBX, DNA2, DYNLRB1, SLC25A5-AS1, MAP2K5-DT, FZD2, RAD51-AS1,
TIMM22, DCTN3, COA4, MAP4K4, ENSG00000249494, AC084871.1, DUX4L18, MIR145, ITGB8, BCL2, AARSD1, ENSG00000255236, ENSG00000258017, PNPLA6, CA13, HS3ST3B1, CNN3, TMEM120B, MED28-DT, PIEZO2, TDP2, HDGFL3, SIAE, PDLIM3, ENSG00000237138,
LSM5, ARSK, PI4K2A, SHCBP1, RPL17P47, LPCAT4, ODF2L, ENSG00000280571, PRPF18, MAG, DCP1A, STX1A, CPEB1, TSNAX, RRP1B, FANCE, JRKL, FKBP5, ITSN2, MON2, MRPS18C, PROSER3, DUT, FABP5P3, ANK2,
FARS2, ENSG00000256906, NCOA2, FOXD3, MYO5C, ENSG00000278200, RALB, IDE, NUDT14, LOXL2, TSGA10, NUDT16, ASCC1, TTC32, HECTD3, DERA, RHEBL1, PHB1, SLC25A51, LPAL2, LITATS1, MCF2L, TRAPPC6B, MAK16, AC074212.1,
UHRF1, TSC22D4, STMN1, ULBP2, NIFK, CAMSAP2, SLC33A2, RNU5A-1, ENSG00000227634, ENSG00000227036, ARHGAP44, CHURC1-FNTB, HES4, SASH1, RGS2, RMND1, AL121790.2, RNF212, GBP1, THOC5, AL034548.1, PVR, TBC1D23, CFAP97, AGPAT4-IT1,
C1QBP, HSF2, RMDN3, SQOR, EIF2AK2, MIR4522, MCEE, AKAP3, TOB1, AURKB, PEDS1, BTBD1, ENSG00000277830, TSACC, GMCL1, LOC124902769, LMO3, RAD54L, INTS12, ZNF45, KNG1, PSMD13, OSGIN2, RFNG, TULP4,
ABHD5, SYNGAP1, PRSS27, LRRK1, PFKFB2, UTP11, ORC6, FSD1, NOTCH1, MYH10, RPP21, ZNF76, WEE1, ROM1, TSNARE1, KIAA1328, BMP2K, CEP126, RNA5SP217, AKAP7, ENSG00000252211, SREBF2, NONO, RHBDD2, TFAP4,
PEX14, CSTF2, KRIT1, BSN-DT, DCTN6, ENSG00000263963, KHDC4, MTHFR, LRRC8D, CST3, EDC3, SETD6, SF3B6, ELAC2, GPBP1L1, HIKESHI, TMEM63A, PDCD6IPP2, ENSG00000268870, TRMO, ZNF641, EDEM3, ZNF567, TMEM14A, SLC30A5,
ESS2, ZNF8-DT, UGCG, PURB, ADD3, SNX11, PCGF5, ENSG00000283549, TECPR2, RPS6KA1, LRRC34, AHCYL1, MCRIP2, STX16-NPEPL1, ANXA4, MARVELD3, JUP, AKAP6, RUMY1, DCXR-DT, RWDD2B, SKIC8, PSMD12, CASP7, RMP24,
AAMDC, COQ5, DIAPH3, NCK2, ENSG00000260281, PPP1R13B-DT, RAB4A-AS1, ENSG00000269961, COMMD2, KBTBD7, FDPS, APLF, MIR548AL, SPACA9, AC007953.1, NHEJ1, TBC1D32, ENSG00000260608, ZNF668, MIA2, ABCD1, CCDC122, EXOSC2, C11orf52, BCAP31,
LRRC57, EIF4A1, ENSG00000228015, LUC7L2, AP000753.1, MED8, RPL23AP5, URM1, TRMT61B, ENSG00000159216, RNF103-CHMP3, ZNF2, SAP18, INCENP, ELL3, CDC16, LMNB1-DT, LINC00690, ENSG00000250264, PNPLA8, GSTM2, MIDEAS, ACLY, CSTF3, MAF1,
SDAD1, RPL21P76, AKAP1-DT, RAI14, ZHX1, FMNL3, LY75-CD302, ENSG00000273596, TOB1-AS1, PRORSD1P, ERP27, ZNF561, ITPKC, LOC124901405, CIP2A, ENSG00000270504, LRP4-AS1, MYL11, RPL30, PPP1R12C, MRPL54, ZFAND3-DT, SBF1, METTL2A, TBC1D19,
ENSG00000268061, LPP-AS2, TANC1, RABGAP1L-DT, ZNF195, PCCA, EYA3, OTUD7B, ESCO2, SAP30-DT, ZNF682, AHI1, IGFLR1, GFPT1, KCTD21-AS1, ENSG00000196605, ENSG00000272693, AP4B1, TNIP2, AC015849.2, TACR2, ENSG00000260778, ALDH1A3-AS1, PEDS1-UBE2V1, ENSG00000233825,
EEF1G, ENSG00000278050, DEPDC1B, PPIL6, EPCAM, LPIN2, ENSG00000254929, MAP2K1, CKMT2-AS1, TM2D1, ENSG00000279865, PFDN1, NDUFB11, LONRF2P1, SFMBT1, TOP6BL, HEY1, SAP30L, PDK1, CINP, LOC101927687, LOC124903784, MIDEAS-AS1, ZDHHC5, MKRN2,
ENSG00000234107, IGLC1, RPL24, GM2A, ZBED6, RAB4A, UBE2F, ARHGAP12, DCAF12, AC137630.3, HEATR5A-DT, AC117394.2, MUC19, EPC2, MARK4, SAMD10, IPPK, PLXNB1, IGF2BP2, ENSG00000270607, CEP89, MANEA-DT, CDKN1A, WWP1-AS1, PANK3,
FBXO36, ENSG00000260101, H2AC20, ENSG00000235013, IBTK, MGAT5, SLC1A5, H2BC21, RABL3, RTL10, SHBG, TCF24, ENSG00000255568, AKIRIN2, INTU, SLC4A2, ENSG00000262481, MIR548AW, GABRB3, ACTN1, ZFP69B, MIR6821, TRAPPC13, EIF3J-DT, HSF2BP,
ENSG00000260537, PKD2L2, HELQ, ENSG00000133961, NRP2, TRIM44, EIF2B1, MRPL44, MRPS25, SPATA7, ENSG00000233672, PLRG1, RNVU1-19, AC008063.2, ENSG00000272524, LTC4S, DDX31, ZNF438, POLR1H, GATA2, CRKL, LRIF1, SEC23IP, ATP6V1E2, HOXA7,
ALG1, EIF2AK3-DT, SEC62, SEPTIN8, MIR6784, GTF3C3, TIMM8A, ENSG00000258895, C17orf58, EIF3L, Metazoa_SRP, ABCD2, ATXN2L, XPO1, ZNF100, KIF23, PPRC1, TMF1, ANKRD26, MARS2, TMEM128, AL139288.1, NAPG, ENSG00000240766, ETFDH,
CSTF1, LOC105371430, MIR3936HG, TMEM106C, AC006504.7, GAR1-DT, ZCWPW1, MPHOSPH10, RBM12B-DT, SERPINI2, EBP, ANKRD13A, ENSG00000228293, ACSS2, ENSG00000255439, LMBR1, CPB2-AS1, ARSA, ZBTB18, POLI, CFAP410, KANK3, TMEM150A, UXT, CYB5R3,
ASL, LRRC27, HNRNPA3, LURAP1L-AS1, ENSG00000236790, RIIAD1, FAM161A, RPL36AP48, SLC6A8, ENSG00000233545, ENSG00000258790, ENSG00000249540, AP000350.5, PON2, RIOK1, MAPT-IT1, SMG1, RCN2, TMA7, TAF6L, ZNF598, MAP4K2, PLEK2, CPSF7, PRDX4,
ZNF687-AS1, ENSG00000269678, ENSG00000266969, FMO1, FRAT1, ENSG00000264070, EN2, BRI3BP, TFDP2, PMF1, ACP3, ZNF213-AS1, KLC1, MSH2, ENSG00000263917, RUFY1, RBM28, AL357127.1, CD81-AS1, NFYA, SMTN, PXDNL, KCNK3, ATP5PF, LINC02987,
INF2, HSPB9, BMPR2, AC079305.1, THEM4, LINC02983, LRRC47, ETS2, NPM1, SLC25A1, FBN1, CLDND2, MZF1, KCNIP3, NVL, MTFMT, RAD23A, MRRF, MDM2, MAPK1, PLA2G4B, TBCB, HIF3A, PSMB9, CRELD2,
ZNF627, AC008738.1, AC068724.1, ZNF582, CTNNB1, UBE2Z, ZNF865, HIVEP1, BRSK1, AC093503.1, FLNC, NKAIN1, SELENOO, C17orf114, ATOX1, SNORA78, AD000671.3, AF129075.2, CEACAM16-AS1, ARF3, SENP5, APBB3, TAT-AS1, SRGAP2, TEX30,
PYCARD, KPNB1-DT, LINC00665, EXT1, RNASEH1-DT, BTBD7, DRC3, NFATC2IP, AL353708.3, DPP9, NKAPP1, ENSG00000265818, ZNF235, CHCT1, RPUSD3, TBC1D22B, MORC3, ENSG00000272721, HNRNPK, DNAH2, IDH2, GAS6, NOL7, ELOA2, ATP2A1-AS1,
PGM3, CDCA2, MFN1, STARD6, HNRNPUL1, ZNF593, BAG2, CLK3, TRIP4, PRKX, ENSG00000261970, CDK16, ELF3, CAPSL-DT, SRGAP3, ZNF266, MTRES1, GPAT4, CAMKMT, UPF2, RFT1, FIBCD1, PWWP3A, EBNA1BP2, AC015631.1,
SLC44A3-AS1, MSANTD4, ITGA7, TPCN1, NFKBIA, TEX22, HSPBP1, C22orf46P, THAP8, PDIK1L, AC012506.2, ENSG00000266202, IMPA1, LINC02863, KDM4D, VPS33B, NEPRO-AS1, ENSG00000254699, SNRPA1, USP7, ENSG00000267858, AC103724.3, GATAD2A, KATNAL2, AC092611.2,
SETDB2, MRPL16, PNP, MCU, RC3H2, USP16, MIER1, AMN1, RNF44, CDR2, ELMOD3, UBFD1, ENSG00000258446, ESYT1, NSDHL, CRLS1, ZNF264, SLC35H1, MAGOH-DT, ENSG00000228404, KAT5, FAM168A, DCTN6-DT, SLC38A4-AS1, AC009403.2,
KANSL2, UBL7-DT, PDE4DIPP6, TRAPPC10, TAF1A, TMCC2, LLGL2, RTL8B, LRP5, LRR1, TCP1, ENSG00000280371, GAK, G6PD, CEP170, CROCCP2, SPICP3, EID1, DHX32, FBXL17, ACTG1, YOD1, RNF40, STAT1, MRNIP-DT,
SEC31A, ANKRD12, MTRF1, GYS1, ENSG00000271414, TRIP11, CWF19L1, ENSG00000245904, NUTM2B-AS1, ACTR8, ST20, RANBP1, PMPCA, RAD23B, PRKCQ-AS1, AMN1-AS1, BRF1, SETD3, TRIP6, AC004854.2, AC027307.1, APEX2, DRAM2, PTK2B, ANKRD13C,
CUL2, PARD3B, TFB1M, CFAP221, FABP5, ST3GAL2, AL161645.1, UBTF, ZNF518B, HNRNPC, MRPS24, CTCFL, KCTD14, NFKB1, ERCC8, SMIM10L1, MLXIPL, YAE1-DT, HPRT1, IGLV3-19, AC097532.2, SNAP47, SLC20A2, RNU1-1, ALDH1A3,
ORC1, MAN2C1, KCMF1, CDK11A, KIFC3, NAA38, PPM1G, UBE2V1P4, CITED4, ORMDL2, ZNF774, NEDD4L, KLF13, COPE, SLCO6A1, KLF6, UBN2, TTC19, TREX1, ZFP37, HS2ST1, TES, DDX11, ENSG00000280671, ATP2B1,
LOC105370645, GCDH, RPL26L1-AS1, HTATIP2, ENSG00000167807, MIR6769B, LPAR5, AC005256.1, FAM241B, AL109614.1, TXLNA, LOC124906712, NARF, ENSG00000254064, SCAI, TTC22, EXOC8, IER5, ENSG00000272921, TMEM109-DT, TMEM198B, PRKAR2B, RTF1, ATF5, BAZ2B,
SUMO1, SLC2A6, MPC1, PCDH12, LACC1, RGS16, SIRT3, MSL3P1, ENSG00000232963, TCHH, ZC3H10, FBXO32, NSUN6, TAF13, RDH14, RTN4R, MIR638, SYNCRIP, KIFC2, CCDC85A, ABHD12, C18orf54, WAC, SLC2A9, PCCB,
TMUB2, AP001178.1, PGBD4, SEMA4C, SMARCAD1, DALRD3, RNF32-DT, ARHGEF28, CCNY, GEMIN6, FAM114A1, PDP2, URB2, ENSG00000234426, AQP5-AS1, AC104662.2, SMIM26, ENTPD1-AS1, SGO2, ZNF675, DNAJC9-AS1, SNORD54, SPPL2A, TTLL7, MAGOHB,
CNOT10, NPRL2, PTCD1, AL355303.1, LYSMD3, CNOT12, GLYCTK, WDR35-DT, TP53TG1, TMPRSS13, AC073263.2, DGCR6L, SNHG28, ENSG00000232104, MALSU1, KLHDC2, ENSG00000251569, TTC13, STAT6, SH3BP5L, SLC35B3, C2CD2, ENSG00000240790, MAP3K3, SLC27A5,
SNHG5, LARP7, UBE2V1, SLC16A4, CISD1, STMN3, MCOLN1, C3, PPIC, ZNF684, BBS10, SLC25A23, EIF3M, CREBBP, JSRP1, ALG11, PHLDA2, RBM5, FHIT, TMEM187, UBP1, SEL1L, PAIP2, SMCHD1, SSX9P,
MRPL39, ENSG00000270699, SMPD1, NBPF1, NTHL1, ENSG00000272994, GTPBP8, RIGI, ADAR, CAND1, AC100793.2, TBX20, SNORD59A, ST3GAL6, ANAPC2, VAPA, ENSG00000276609, IMPDH2, TPST1, AC005920.1, PMEL, CTDSPL2, UMPS, NUP50-DT, ZFP90,
ENSG00000271949, CEP120, DSEL-AS1, CC2D1A, FGD5-AS1, FAAP20, USF1, MARCHF10, ZNF616, CDK8, ARPC5L, LCMT1, NIT2, ENSG00000282501, ARB2A, MPG, KAZALD1-DT, MRI1, PYCR2, KRT8P31, LINC00933, CPEB2, ZC3H6, MCMBP, LINC00574,
PICK1, ENSG00000196295, EIF1, ZNF37BP, LUC7L, GRB2, TOMM70, PWWP2B, BDNF-AS, NFE2L3, AC134043.2, BRD8, NDC80, GPATCH8, PECR, PFN1, GUF1, TMEM232, PRDX5, HYCC2, RBM48, LINC02950, SLC25A16, ANKRD52, BTBD2,
IARS1, GGA3, JMJD4, ENSG00000223745, PPP2R2A, LINC00604, SLC18B1, EPB42, MRFAP1L2, CKLF-CMTM1, ZNF671, PRKAG1, BSG, REXO1, TSPAN10, PSMB3, ENSG00000226040, AFMID, SDHAF3, RTEL1, STAT2, ABCC5, SCOC, ATM, CDKL3,
CLCN2, MIR5691, DNAJC16, ABLIM2, CDKL5, FKBP7, TOR3A, ZFYVE16, CYFIP1, TSC1, ADARB1, PSMA5, ZNF304, GID4, ATP6V0C, DNAL1, RPS2P23, WASHC3, OTUD1, FAM110C, ENSG00000260669, AC092336.1, AC133550.3, DDX10, ACKR2,
WNT1, MAPK14, AL596094.1, AC233992.3, XDH, KRI1, EIF4ENIF1, NXT2, COPB2, ENSG00000234233, LIG4, POLR1F, PRDM6, KIF18A, RBM39, KICS2, UNK, CANX, RCHY1, FOXA3, MIB1, ISCU, ZNF445, PRDM15, ATPAF2,
SZRD1, RNU5D-1, ZFC3H1, RRAGD, RNU2-2, LINC01089, LENG8, CENPV, NSFL1C, PIGM, SELENOH, TRIM24, PEAR1, ADISSP, DDX28, PRDM10-DT, SLU7, RNF123, AC090607.5, DCAF13, POC5, HMGCS1, TOR1A, URB1, NUFIP2,
ENSG00000249572, CD2AP, PRPF3, PCBP4, LINC01485, COX18, GUK1, FALEC, TRIM22, ENSG00000255835, EML6, COQ9, ENSG00000236200, ACYP1, NR2F1, ZNF543, MAP2K5, LINC02268, SRSF1, SLC37A3, VIM, ZNF335, PCBD2, ENSG00000257512, PMPCB,
NAV2, C9orf40, ENSG00000259164, WDR24, USP15, TIRAP, RNF121, AC083843.2, RFC1, FBXO8, ZFYVE1, ENSG00000141858, SNX27, AC009961.1, DNAJB12, ENSG00000250762, ZNF786, MDC1, LINC02889, CFAP61, PTPRA, IFT46, SMCO2, GRM5-AS1, STK40,
ZNF687, SCARNA13, NUDT3, UBQLN4, TMPOP2, TCHP, ENSG00000259641, SNX30-DT, AQR, CSNK1G2, NEMP2-DT, PRKAB2, TNFSF12, RPL11, CRCP, ATP1A1-AS1, ICE1, CCDC40, TRIB3, YPEL2, MAN2A2, RNU12, ERI2, PITPNC1, KCNH4,
CERS4, FANCD2, KIF20B, TGOLN2, AC004584.3, YBEY, TYMS, AC025442.1, ENSG00000237945, AXDND1, ENSG00000273249, C9, DHX37, STEAP1, PIGC, STARD13, ULK4, ENSG00000226419, DDX17, ELOVL2-AS1, MIR4755, WASHC2FP, AMZ2P1, RPS13, PDE3B,
TRAF2, CHAMP1, ENSG00000273345, DNAJA4-DT, PTCH1, LOC115308161, ZC3H14, PIP4K2A, BNIP2, C6orf141, NR1H3, AC012485.1, ZNF8-ERVK3-1, WDR41, ZNF223, RERE, SLC2A11, AL118558.3, ENSG00000199831, MPP2, CTTNBP2NL, TTC5, ENSG00000269019, ST3GAL3, PTEN,
ENSG00000229334, ENSG00000257155, DHRS12, ZCCHC14, DNAJB11, H4C12, ATP1B1, AL033528.2, TUBA1A, ENTR1, BIRC2, FAU, C2orf42, ENSG00000282836, SPECC1L-ADORA2A, TMEM169, AC011990.1, SPR, MPI, RSPH4A, TRAPPC2L, POLR1B, NFRKB, PRMT5-DT, PCDH9,
LOXL1-AS1, IL18R1, EIF2S1, ZNF280C, ENSG00000197536, CDK19, LGALS12, LDLRAD4, ENSG00000243024, FAM221A, PALS2, RPL26L1, H2AC25, SMARCA2, PRCP, ATP6V1G1P2, EMC9, ZBTB8B, ENSG00000234494, KDELR2, SGTA, ITGB3BP, AQP11, DHX33, SURF6,
ENSG00000105889, TECR, MIS18A, PTGFRN, ACADM, ENSG00000272104, MAP4K1, NUSAP1, MNAT1, RCC1L, CHMP4C, UBE2J2, ENSG00000280417, ENSG00000283097, SLC25A28, PRRC2C, RPS7, BABAM1, AC108066.1, SLC52A2, ENSG00000234336, SEPSECS, ZNF440, ENSG00000273106, SPECC1,
UBAP2, TCOF1, CHILL1, NFKBIB, ZNF280D, VMA12, TPM2, ENSG00000274874, ENSG00000232480, GUSBP2, ENSG00000260018, GLOD4, HEMK2, CADM4, INO80, ZNF320, ZNF862, VMA21, ABHD13, AC016257.1, ENSG00000187172, ARHGAP45, TUBGCP2, NALT1, HNRNPU,
LOC105377134, MAP2K7, STX8, ENSG00000225813, CORO6, PARP1, CAV1, PDXDC2P, FASTKD2, ALDH4A1, CD9, BST2, MMADHC, CAMKK2, POFUT3, AF129408.1, ING3, DOCK9, AC027237.4, AHSA1, LPXN, COX15, KANSL1L, ZBTB32, COPS2,
P2RY2, ADCK1, ITPA, DCUN1D3, NECTIN4, NKIRAS1, TMEM230, ENSG00000280161, MLXIP, ZNF821, BCL2L13, AL137009.1, XTBD1, QDPR, DNAJC14, PPP2R5B, POLR2K, GPATCH2L, ACAD11, MTFR1L, AL137856.1, SUN2, SPOP, PRELID3BP5, ENSG00000145979,
RNU11, LINC03102, FGGY, LINC02860, LIMD2, ABHD8, SYT12, PSKH1, RAE1, NQO1-DT, ENSG00000203321, AC044849.1, IL4I1, AFG3L1P, ENSG00000198948, MYO18A, IGLV3-21, FGFRL1, ELP1, PPFIA3, DCAF16, INVS, ENSG00000270177, RUSC1-AS1, THAP10,
GPX4, AC048341.2, NDUFV1, OASL, EHD2, GPAM, Z83851.2, LAMTOR2, AL136141.1, ENSG00000263627, IFT43, KLHL22, FDXR, ABCA11P, LINC01970, GMNN, ZKSCAN3, EGFLAM-AS1, MNS1, NR6A1, ENSG00000258427, NOX5, CTR9, EFR3A, NUCLEOLIN,
GOLGA4-AS1, S100PBP, ARHGEF26, MIPEP, ATG101, CARMIL1, UPRT, ENSG00000226074, ENSG00000229273, TCAIM, GOLGB1, SIM1, GUCY1B1, TNPO3, ENSG00000283352, ENSG00000259316, ZNF740, ZNF749, TOP3A, ENSG00000260475, LOC105379350, ENSG00000276074, EIF1B, SLC30A7, BANF1,
AK5, LINC01091, RANBP10, PRMT9, ENTPD5, PHETA1, EARS2, UBL7, TMEM109, CYB561, OTUB1, RIMKLA, LINC01124, PPP1R13L, RAB3IP-DT, VMA22, KARS1, WDR5B-DT, ARHGEF16, F8, GTF2IRD2, GAS2, AL133304.3, HMGA1, ENSG00000226803,
ENSG00000255254, LINC02232, CLSPN, ACVR1B, RPS27A, LYPD5, TMEM223, RNF227, DBT, LINC01134, RGS3, AATF, RNASEH2C, PGAP6, ANGEL1, ENSG00000269755, CCNL1, THUMPD3-AS1, ZNF33B, UFL1, TEX9, ST7-AS1, SEC61G-DT, SDCBP, CAPNS1,
LGR6, RNA5SP259, AP3S1, AL449266.1, ZNF549, PPP1R14C, PRPF38B, MT-TG, ERICH6, HPF1, VPS37C, NIBAN3, MED30, STPG1, TMEM161B-DT, PPP1R15B, ZFR2, CBR4, LOC105370103, CENPK, SCAT8, BIRC6, ENSG00000263212, TNPO1, TMEM160,
AC135050.5, ENSG00000271855, CDC37L1, NUDT5, ARL2, TRA2B, DNAJB4, AC010654.1, RASAL2, BATF3, AC147067.1, TRIM68, CZIB-DT, TPBG, ACOT8, SNORD58A, SGPP1, ROGDI, NLRP3, AP000936.1, DDHD1-DT, ENSG00000270236, ENSG00000228288, ATL3, FAHD2A,
MYCBP2, ALKBH5, HAP1, METAP2, THAP9, LOC100420019, MMS19, PDZD8, ZNF597, AGO1, MACO1, YKT6, DRAP1, PPCS, ZNF844, CRHR1, ENSG00000277460, BAG6, AL161757.2, RPP25L, TPT1, CD58, ENSG00000256966, WDR5B, SEMA4A,
ENSG00000272459, TGIF2-RAB5IF, RNF144A, PPM1L, NUS1, EEF1A1P23, GPR176-DT, WIPI1, MLLT1, PYROXD1, ABLIM3, RBM26-AS1, EMC2, ATP5F1D, HDAC8, PSMB8, TNNT2, CDCA7, WASL-DT, RBM33, ACP2, DNAJC19, EPB41, RELN, RPRD2,
IPO9, AC008622.2, SLC25A13, AC003101.2, BTBD9, ZNF621, ANKHD1, LINC00472, DBNL, EPHA6, NHLRC3, NR4A2, SCAND1, MKKS, H2BC9, GIPR, CCNT2, AC091820.2, ADORA1, ZBED5-AS1, PTOV1-AS1, RAC3, ATF1, RPS10-NUDT3, AEN,
PXN-AS1, NLGN2, UGGT2, WHRN, SCAND3, UBE2A, SYPL1P2, ENSG00000271938, TIMM44, RXRB, RAB31, OAS1, LINC02901, MRPL48, HEXA, GRAMD2B, SDC2, DHX8, RIOK2, CXCL10, PCNT, HMSD, CAP1P2, ENSG00000250519, ITLN2,
MTRFR, SLC12A2, MIRLET7IHG, ENSG00000232947, RABIF, ST8SIA1, SETD9, CNOT3, MSL3, MTMR9LP, CXXC1, HINT2, ZNF644, KDM3A, HNRNPH3, MED24, SNAPC3, KMT2E, STMP1, LAP3, DPH1, HUS1, TGIF2, ETF1, L3MBTL2,
MRPS30, HMGCL, TFEB, UBOX5, KLK2, MPPE1, GTF2A1-AS1, TMEM154, FRG1-DT, ENSG00000223473, RPS12, ABCF3, TECPR1, SLC25A12, ZSWIM5, RSPRY1, CDC25B, STK38, OARD1, CS, EFCAB14, PARP4, AL513211.1, GBA1LP, COA6,
GUSB, SYP, ENSG00000281501, ENSG00000237978, SLC38A12, MTUS1, FBXL19-AS1, ENSG00000267340, COP1, DUSP28, NKAPD1, INTS10, UCK2, ENSG00000246263, PVT1, ZFYVE19, TEX54, PGLS, C6orf136, IFT140, PRPSAP2, C19orf25, MAPK6, MMUT, PRH1-PRR4,
CSNK1G3, PSMC5, CASP2, CCDC97, PPOX, RPL26, LOC105375358, DIAPH1-AS1, BTNL12P, NORAD, ENSG00000272081, KLF11, RUSF1-DT, ZNF764, ENSG00000260093, F2RL3, DDX47, CLPP, COPS7B, AC009086.2, CAPRIN2, GRPEL1, ENSG00000279068, ENSG00000260282, ARPP19,
ENSG00000266865, HJURP, AC016876.3, HSPG2, ZNF10, NDUFS6, NREP, RN7SL1, PCBP1-AS1, UBAP2L, DOCK6, FBXW7, LOC105370532, LAMA3, SNHG17, FIS1, RPL12, DUSP10, ELOVL1, GPR180, USF3, PIAS4, PCGF1, SSB, A2M-AS1,
STAG3L5P, RWDD1, FBXL9P, RSRP1, IP6K1, ARAP3, CAMK2N1, COPS5, ENSG00000224984, MIR4458HG, CDKN2D, ENSG00000270977, PKP3, LIMS1, CREM, GMFG, TSLIG3C, AC093249.2, ANO7, TLE3, FABP6, NUDCD2, ALKBH8, TSPAN33, LACTB2,
TP53BP1, UBA5, QSOX1, PLAA, RELT, AGO4, ENSG00000268107, ARL4A, TRAPPC11, AC069185.1, COMMD9, TPD52L2, RTN4IP1, USP35, ZNF770, CYP51A1-AS1, THUMPD1, PRMT1, ENSG00000226314, GMEB1, DYRK4, ENSG00000261239, DENND2B, AC005342.1, KLHL24,
MRPL55, ENSG00000279422, USP27X-DT, ABCC10, SPRYD7, FAM13B, DPH2, ENSG00000230084, CCSER2, SAYSD1, SMOC1, CYSRT1, BIVM, PDHX, MRPS22, ZNF800, MIR515-1, ENSG00000272762, UTP20, FARS2-AS1, ENSG00000258048, MCRIP1, ACIN1, RAB29, TMTC2,
COPB2-DT, N4BP2L1, TMEM260, AGTPBP1, FAM216A, ENSG00000258982, DNAJB14, EIPR1, STAM2, LINC01895, BORCS5, MTHFS, CDK2AP2, SCAMP1, ENSG00000263063, PAWRP1, ARHGAP19-SLIT1, AC244453.2, ENSG00000224441, TNFAIP3, AL035701.1, EIF3J, GNE, PRKCE, HNRNPM,
SMYD3, SIRAL1, C12orf57, UNC45A, ADAMTSL5, AGK-DT, PUS3, SUGT1P4-STRA6LP-CCDC180, LTV1, VWA7, PPP1R7, ENSG00000271714, RNU7-1, PRKCZ, AL031665.2, MEIOB, IKZF4, ELAC1, AC027088.1, CDKAL1, SOD1, ENSG00000271361, QRICH1, RAB3D, ENSG00000258415,
IMPACT, EEF1B2, PGAP4, ZNF224, ATP5F1C, ZNF664, MIR760, FAR1, LINC01108, AP1S2, DIS3L, NDUFA11, KHDC1-AS1, TBC1D31, SF1, SYNRG, THG1L, AL161756.1, RFK, AC084125.1, AKAP10, ENSG00000258728, TRMT1, LYSMD2, DMTF1-AS1,
RPL15, TPRN, TSPYL6, ENSG00000261071, PPP1R3D, NDUFAF4, ITFG2-AS1, TEC, ENSG00000111671, TOB2, LOC100996660, ZNF3, SDE2, NCDN, CNP, LUZP1, KLHL17, SUGT1, ENSG00000253299, SLC60A2, ENSG00000280194, PSMB1, ENSG00000256646, SH3BGR, FAM124A,
CXCL2, GRINA, AL023806.1, LOC101927609, INKA2, RPS24, SLC71A3P, ENSG00000255159, DUSP19, FLNC-AS1, TRAK2, FLVCR1-DT, SNRPB, ENSG00000236677, AL020996.1, UNC119, TXNDC11, INSL6, TIGD2, NUP88, MIRLET7I, ENSG00000004866, ANXA11, PITX1, SLCO4A1,
RBM45, LTN1, MTA2, ARFGAP2, PSMD14, ZNF230, AP3D1, CDC50A, FANCM, AHI1-DT, PET117, ENSG00000186184, POLR2I, LOC100505942, TMEM140, KRT18P5, SRP19, LOXL1, IQCE, SLMAP, LOC124905170, ENSG00000239985, EEF2, ABCD3, NDUFA13,
KDM4C, NCBP2, MGME1, FLYWCH2, EFCAB13, VSIG10L, PCIF1, OTULIN-DT, ENSG00000269476, MRPS18B, DDX1, ENSG00000254275, MCM3, ENSG00000236017, DNAI4, DCAKD, DHX38, PGAP3, SLC11A2, AP2M1, UBXN10-AS1, CUEDC2, ATP5PB, MRPS23, ZBTB17
